glomerulosclerosis
Saccharomyces cerevisiae S288C, Alliance of Genome Resources disease annotations

A glomerulonephritis that is characterized by hardening of the glomerulus in the kidney.

Identifier: DOID:0050851
Parent terms: is a renal fibrosis; is a glomerulonephritis
Child terms with annotated genes: focal segmental glomerulosclerosis (9)
Evidence codes: IEA electronic annotation

Associated genes (1):
- SST2 (GTPase-activating protein SST2): marker via orthology, IEA based on Rgs2 (Rno)

Further genes annotated to more specific terms (9):
NFI1, SIZ1, MYO3, CNA1, CMP2, MYO5, ARP3, CSC1, SEC6
